Kinome_1184
Homo sapiens, DSigDB

Evidence: kinase inhibitor profiling, Roche panel

Targets (1):
- ROCK1 (Rho associated coiled-coil containing protein kinase 1): Ki 3.16228 nM
